GO term: diphosphomevalonate decarboxylase activity
Species: Rattus norvegicus
Database: Gene Ontology annotations
Description: Catalysis of the reaction: (R)-5-diphosphomevalonate + ATP = ADP + CO2 + H+ + isopentenyl diphosphate + phosphate.
Identifier: GO:0004163
Parent terms: is a carboxy-lyase activity
Aspect: molecular function
Evidence codes: IBA biological aspect of ancestor; IDA direct assay; IEA electronic annotation; ISO sequence orthology; ISS sequence or structural similarity; TAS traceable author statement

Genes annotated directly (1):
- Mvd (mevalonate diphosphate decarboxylase): enables, TAS PMID:11767099; IDA PMID:197206; IDA PMID:9348097; IEA; 3 more
